Organism: Drosophila melanogaster
Source: Gene Ontology annotations
Aspect: biological process
Evidence codes: IBA biological aspect of ancestor; IMP mutant phenotype; ISS sequence or structural similarity

Genes annotated directly (5):
- Kat60 (Katanin 60): involved in, IMP PMID:21378981
- mys (myospheroid): involved in, IMP (occurs in border follicle cell) PMID:19035354
- scb (scab): involved in, IMP (occurs in border follicle cell) PMID:19035354
- CG44774 (uncharacterized protein): involved in, ISS; IBA
- Rap2l (Ras-associated protein 2-like): involved in, IBA

Further genes annotated to more specific terms (7):
- CG32066 (uncharacterized protein)
- Lrt (Leucine-rich tendon-specific protein)
- pbl (pebble)
- Ptpmeg (Protein tyrosine phosphatase Meg)
- Rac1 (Rac1)
- Sin3A (Sin3A)
- stl (stall)

GO term: negative regulation of cell migration
Any process that stops, prevents, or reduces the frequency, rate or extent of cell migration.
Identifier: GO:0030336
Synonyms: down regulation of cell migration; down-regulation of cell migration; downregulation of cell migration
Parent terms: is a regulation of cell migration; is a negative regulation of cell motility
Regulates: negatively regulates cell migration
Child terms with annotated genes: negative regulation of epithelial cell migration (3); negative regulation of myotube cell migration (2); negative regulation of wound healing, spreading of epidermal cells (1); negative regulation of neuron migration (1); negative regulation of muscle cell chemotaxis toward tendon cell (1)
